Regulator: Spdef (SAM pointed domain containing ets transcription factor)
Species: Mus musculus
Database: RegNetwork

Targets (6):
- Birc5 (baculoviral IAP repeat-containing 5)
- Emx1 (empty spiracles homeobox 1)
- Nkx2-1 (NK2 homeobox 1)
- Nkx3-1 (NK3 homeobox 1)
- Runx2 (runt related transcription factor 2)
- Scgb1a1 (secretoglobin, family 1A, member 1)
